Organism: Mus musculus
Source: Mouse Genome Informatics, Mammalian Phenotype annotations of single-gene genotypes

Genes whose perturbation gives this phenotype (37):
- Rnpc3 (RNA-binding region (RNP1, RRM) containing 3): Rnpc3<tm1b(EUCOMM)Wtsi>/Rnpc3<tm1b(EUCOMM)Wtsi> PMID:30254136
- Rbm19 (RNA binding motif protein 19): Rbm19<Gt(XC768)Byg>/Rbm19<Gt(XC768)Byg> PMID:19087264
- Eif5a (eukaryotic translation initiation factor 5A): Eif5a<Gt(RRE174)Byg>/Eif5a<Gt(RRE174)Byg> PMID:21850436
- Aurka (aurora kinase A): Aurka<tm1.2Tvd>/Aurka<tm1.2Tvd> PMID:19075002
- Alppl2 (alkaline phosphatase, placental-like 2): Alppl2<tm1Jlm>/Alppl2<tm1Jlm> PMID:10767088
- Xab2 (XPA binding protein 2): Xab2<tm1Tnka>/Xab2<tm1Tnka> PMID:15725628; Xab2<tm2Tnka>/Xab2<tm2Tnka> PMID:15725628
- Esco2 (establishment of sister chromatid cohesion N-acetyltransferase 2): Esco2<tm1.2Ge>/Esco2<tm1.2Ge> PMID:22101327
- Gmnn (geminin): Gmnn<tm1Nyma>/Gmnn<tm1Nyma> PMID:17054725; Gmnn<Gt(XT0615)Wtsi>/Gmnn<Gt(XT0615)Wtsi> PMID:16847348
- Srsf3 (serine and arginine-rich splicing factor 3): Srsf3<tm1.1Pjln>/Srsf3<tm1.1Pjln> PMID:10469594
- Kif11 (kinesin family member 11): Kif11<Gt(XE579)Byg>/Kif11<Gt(XE579)Byg> PMID:17449012
- Dhps (deoxyhypusine synthase): Dhps<Gt(RRM039)Byg>/Dhps<Gt(RRM039)Byg> PMID:21850436
- Exosc2 (exosome component 2): Exosc2<em1(IMPC)J>/Exosc2<em1(IMPC)J> PMID:37940010
- Tead4 (TEA domain family member 4): Tead4<tm1Hssk>/Tead4<tm1Hssk> PMID:18083014
- Pcyt1a (phosphate cytidylyltransferase 1, choline, alpha isoform): Pcyt1a<tm1.1Irt>/Pcyt1a<tm1.1Irt> PMID:15798219
- Npat (nuclear protein in the AT region): Npat<Mpv20>/Npat<Mpv20> PMID:9199343
- Aatf (apoptosis antagonizing transcription factor): Aatf<Gt(pGT1.8geo)3Pgr>/Aatf<Gt(pGT1.8geo)3Pgr> PMID:11071758
- Emg1 (EMG1 N1-specific pseudouridine methyltransferase): Emg1<tm1Hdin>/Emg1<tm1Hdin> PMID:20858271
- Cox7b (cytochrome c oxidase subunit 7B): Cox7b<Gt(XH290)Byg>/Y
- Hormad1 (HORMA domain containing 1): Hormad1<tm1Rajk>/Hormad1<tm1Rajk> PMID:21079677
- Dux (double homeobox): Dux<em1Ditr>/Dux<em1Ditr> PMID:31806660
- Polr1d (polymerase (RNA) I polypeptide D): Polr1d<em1(IMPC)J>/Polr1d<em1(IMPC)J> PMID:33022126
- Cfap206 (cilia and flagella associated protein 206): Cfap206<em1Yxc>/Cfap206<em1Yxc> PMID:34255152
- Plod3 (procollagen-lysine, 2-oxoglutarate 5-dioxygenase 3): Plod3<tm1Soin>/Plod3<tm1Soin> PMID:15377789
- Ppp1cc (protein phosphatase 1 catalytic subunit gamma): Ppp1cc<tm1Var>/Ppp1cc<tm1Var> PMID:12606345
- Cttn (cortactin): Cttn<Gt(RRS284)Byg>/Cttn<Gt(RRS284)Byg> PMID:20004659
- Mybbp1a (MYB binding protein (P160) 1a): Mybbp1a<tm1Fbla>/Mybbp1a<tm1Fbla> PMID:23056166
- Znhit2 (zinc finger, HIT domain containing 2): Znhit2<em1(IMPC)J>/Znhit2<em1(IMPC)J> PMID:39194072
- Capn2 (calpain 2): Capn2<tm1Pag>/Capn2<tm1Pag> PMID:16433929
- Cdk8 (cyclin dependent kinase 8): Cdk8<GT(RRS314)Byg>/Cdk8<GT(RRS314)Byg> PMID:17620419
- Actr3 (ARP3 actin-related protein 3): Actr3<Gt(A009F03)Vau>/Actr3<Gt(A009F03)Vau> PMID:18035060
- Rpl38 (ribosomal protein L38): Rpl38<Ts>/Rpl38<Ts> PMID:7373273
- Polr1a (polymerase (RNA) I polypeptide A): Polr1a<tm1b(EUCOMM)Hmgu>/Polr1a<tm1b(EUCOMM)Hmgu>
- Nlrp2 (NLR family, pyrin domain containing 2): Nlrp2<tm1.2Itl>/Nlrp2<tm1.2Itl> PMID:27881734
- Pla2g3 (phospholipase A2, group III): Pla2g3<tm1Murm>/Pla2g3<tm1Murm> PMID:20424323
- Pcgf6 (polycomb group ring finger 6): Pcgf6<tm1.2Hko>/Pcgf6<tm1.2Hko> PMID:28304275
- Cdh1 (cadherin 1): Cdh1<tm1Cbm>/Cdh1<tm1Cbm> PMID:7846066
- Rbx1 (ring-box 1): Rbx1<Gt(XB674)Byg>/Rbx1<Gt(XB674)Byg> PMID:19325126

Further genes annotated to more specific terms (118):
Afg2b, Alg14, Ambp, Atp5f1d, Atp6v0c, Banf1, Birc5, Bmi1, Brf1, Brk1, Cct7, Cct8, Cdc20, Cdc25a, Cdc37, Cdca8, Cdk1, Cdk11b, Cdx2, Chek1, Clptm1, Dcaf13, Dctn6, Ddx10, Ddx18,
Ddx20, Dhx15, Dhx37, Dpagt1, Dppa3, Ebna1bp2, Ect2, Eif2s1, Eif5b, Exoc2, Exosc10, Gnl3, Gpn1, Gtpbp4, H3c7, Hinfp, Hmcn1, Hsf1, Hspa5, Isy1, Kansl3, Klf5, Kmt5a, Ltv1, Mcl1,
Med20, Mmachc, Nars1, Ndc80, Nifk, Nle1, Nsl1, Nup155, Nup205, Orc6, Padi6, Parg, Pdcd2, Pold2, Polr2b, Polr2j, Pomt2, Pop5, Pprc1, Prpf4b, Racgap1, Ranbp2, Rbbp4, Rbbp8, Rgs14,
Rmp64, Ruvbl1, Sall4, Sars1, Scarb1, Scfd1, Sec61g, Skil, Smarcb1, Snapc2, Snrnp70, Sptb, Srcap, Srfbp1, Srrt, Syf2, Taf1a, Taf1c, Taf1d, Tgs1, Thoc1, Thoc3, Ticrr, Tle6, Tmx2,
Tomm20, Tsen54, Tshz2, Tubgcp4, Txn1, Tyr, U2af2, Uba3, Usp17lc, Usp36, Utp4, Vav1, Vezt, Ykt6, Zc3h4, Zfp407, Zfp622, Zfp830

Phenotype: abnormal preimplantation embryo development
an anomaly in the developmental progress of an embryo from 2 cell to blastocyst affecting the viability or number of embryos
Identifier: MP:0009781
Synonyms: abnormal pre-implantation embryo development
Parent terms: is a abnormal embryo development
Child terms with annotated genes: failure of zygotic cell division (18); abnormal blastocyst hatching (100); failure of morula compaction (12); abnormal blastocyst formation (34)
